Gene list: PMC5932138 F6a
Species: Homo sapiens
Database: Enrichr library PFOCR Pathways 2023
Study: PMC5932138
Set type: genes read from a pathway figure of a published paper
Resource: https://pfocr.wikipathways.org/

Genes (9):
MASP2, C4B, C4A, TCN1, C5, FH, MASP1, C3, FLNB
